Organism: Escherichia coli K-12
Source: Gene Ontology annotations
Aspect: biological process
Evidence codes: IDA direct assay

Genes annotated directly (1):
- kup (K(+):H(+) symporter Kup): acts upstream of or within, IDA PMID:28522840

GO term: cellular response to cesium ion
Any process that results in a change in state or activity of a cell (in terms of movement, secretion, enzyme production, gene expression, etc.) as a result of a cesium stimulus.
Identifier: GO:0071278
Synonyms: cellular response to cesium
Parent terms: is a response to cesium ion; is a cellular response to metal ion
